Gene list: NAD(P)H oxidase H2O2-forming activity
Species: Homo sapiens
Database: Harmonizome dataset GO Molecular Function Annotations 2023
Description: Catalysis of the reaction: NAD(P)H + H+ + O2 = NAD(P)+ + hydrogen peroxide. (Gene Ontology, GO_0016174)
Link: http://amigo.geneontology.org/amigo/term/GO:0016174
Set type: molecular function
Association: gene-molecular function associations from curated gene annotations
Measurement: association by literature curation

Genes (7):
AIFM1, CYB5R4, DUOX1, DUOX2, KMO, MICAL1, NOX4
